3'(2'),5'-bisphosphate nucleotidase activity (GO:0008441)
Homo sapiens, miEAA, GO Annotations indirect mature

microRNAs (67):
hsa-miR-4772-3p, hsa-miR-3622b-5p, hsa-miR-3689b-3p, hsa-miR-3689a-3p, hsa-miR-4497, hsa-miR-4327, hsa-miR-6513-5p, hsa-miR-6808-5p, hsa-miR-25-5p, hsa-miR-6499-3p, hsa-miR-6071, hsa-miR-6890-3p, hsa-miR-1289, hsa-miR-6884-5p, hsa-miR-6780a-5p, hsa-miR-3929, hsa-miR-1827, hsa-miR-4722-5p, hsa-miR-383-3p, hsa-miR-5581-5p, hsa-miR-4437, hsa-miR-6779-5p, hsa-miR-1273h-5p, hsa-miR-4746-3p, hsa-miR-455-3p,
hsa-miR-30b-3p, hsa-miR-4537, hsa-miR-940, hsa-miR-5197-5p, hsa-miR-550a-3-5p, hsa-miR-6828-3p, hsa-miR-335-5p, hsa-miR-4659b-3p, hsa-miR-30c-1-3p, hsa-miR-5001-3p, hsa-miR-6893-5p, hsa-miR-6788-5p, hsa-miR-665, hsa-miR-6771-5p, hsa-miR-1304-3p, hsa-miR-450a-1-3p, hsa-miR-3122, hsa-miR-1247-3p, hsa-miR-4649-3p, hsa-miR-4297, hsa-miR-4763-5p, hsa-miR-6894-3p, hsa-miR-30c-2-3p, hsa-miR-5690, hsa-miR-4768-3p,
hsa-miR-3689c, hsa-miR-3913-5p, hsa-miR-4659a-3p, hsa-miR-3182, hsa-miR-887-5p, hsa-miR-5588-3p, hsa-miR-6511a-5p, hsa-miR-1271-3p, hsa-miR-6746-5p, hsa-miR-6516-5p, hsa-miR-485-5p, hsa-miR-550a-5p, hsa-miR-7977, hsa-miR-4478, hsa-miR-1910-3p, hsa-miR-7160-5p, hsa-miR-17-3p
